Set: 12086872-Table11c
Species: Homo sapiens
Database: Harmonizome dataset GeneSigDB Published Gene Signatures
Study: PMID:12086872
Link: http://genesigdb.org/genesigdb/signaturedetail.jsp?signatureId=12086872-Table11c
Set type: PubMedID
Association: gene-PubMedID associations by PubMedID of publication reporting gene signature
Measurement: association by data aggregation

Genes (33):
AKR1C3, BLNK, CD19, CD3D, CD3E, CD74, CD79A, CD79B, FOXO1, HLA-DMA, HLA-DPA1, HLA-DPB1, HLA-DRA, HLA-DRB1, HLA-F, IGHM, IL23A, ITM2A, LCK, MAL, NCF4, NUCB2, PLCG2, PRKCQ, PTP4A2,
SELENOW, SH2D1A, TCF7, TCL1A, TERF2, TOP2B, TRBC2, USP20
